CFDP1 (Homo sapiens): relations recorded in curated interaction databases

CFDP1 interacts with ACTC1 (BioGRID) [PMID 30890647]; AMOTL1 (HPRD) [PMID 16055720]; APP (BioGRID) [PMID 21832049]; ARID1A (HPRD) [PMID 16055720]; ATRX (BioGRID) [PMID 34780483]; BRD4 (BioGRID) [PMID 32416067]; BRD7 (HPRD) [PMID 12489984]; CAD (HPRD) [PMID 16055720]; CALML5 (IntAct/BioGRID) [PMID 24981860]; CBX3 (BioGRID) [PMID 34079125]; CHTF18 (HPRD) [PMID 16055720]; COIL (BioGRID) [PMID 34079125]; CPSF1 (HPRD) [PMID 16055720]; CPSF6 (HPRD) [PMID 16055720]; CRMP1 (HPRD) [PMID 16169070]; CSNK2A1 (HPRD) [PMID 10350657]; CSNK2A2 (BioGRID) [PMID 35831314]; DCTN1 (BioGRID) [PMID 35831314]; DDX3X (HPRD) [PMID 16055720]; DHX30 (HPRD) [PMID 16055720]; DIAPH1 (HPRD) [PMID 16055720]; DMAP1 (BioGRID) [PMID 22939629]; EIF3A (BioGRID) [PMID 35831314]; EIF3K (BioGRID) [PMID 35831314]; EIF3M (BioGRID) [PMID 35831314].
CFDP1 interacts with EP300 (BioGRID) [PMID 33742100]; EPRS1 (HPRD) [PMID 16055720]; ERG28 (HPRD) [PMID 16169070]; EWSR1 (IntAct/BioGRID/HPRD) [PMID 16189514, 24999758]; H2AC11 (BioGRID) [PMID 33961781]; H2AC13 (BioGRID) [PMID 33961781]; H2AC15 (BioGRID) [PMID 33961781]; H2AC16 (BioGRID) [PMID 33961781]; H2AC17 (BioGRID) [PMID 33961781]; H2AC18 (BioGRID) [PMID 33961781]; H2AC19 (BioGRID) [PMID 33961781]; H2AC20 (BioGRID) [PMID 33961781]; H2AC21 (IntAct/BioGRID) [PMID 24981860]; H2AC4 (IntAct/BioGRID) [PMID 24981860, 33961781]; H2AC8 (IntAct/BioGRID) [PMID 24981860, 33961781]; H2AZ1 (BioGRID) [PMID 35271311]; H2BC1 (IntAct/BioGRID) [PMID 26186194, 28514442, 33961781]; H2BC10 (BioGRID) [PMID 33961781, 34079125]; H2BC11 (IntAct/BioGRID) [PMID 24981860]; H2BC21 (BioGRID) [PMID 35271311]; H2BC26 (BioGRID) [PMID 33961781]; H2BC4 (BioGRID) [PMID 33961781, 34079125]; H2BC6 (BioGRID) [PMID 33961781, 34079125]; H2BC7 (BioGRID) [PMID 33961781, 34079125]; H2BC8 (BioGRID) [PMID 33961781, 34079125].
CFDP1 interacts with H2BC9 (IntAct/BioGRID) [PMID 30021884]; H3-3A (BioGRID) [PMID 36089195]; H3-3B (BioGRID) [PMID 36089195]; H3C1 (IntAct/BioGRID) [PMID 29568061]; H3C10 (IntAct/BioGRID) [PMID 29568061]; H3C11 (IntAct/BioGRID) [PMID 29568061]; H3C12 (IntAct/BioGRID) [PMID 29568061]; H3C2 (IntAct/BioGRID) [PMID 29568061]; H3C3 (IntAct/BioGRID) [PMID 29568061]; H3C4 (IntAct/BioGRID) [PMID 29568061]; H3C6 (IntAct/BioGRID) [PMID 29568061]; H3C7 (IntAct/BioGRID) [PMID 29568061]; H3C8 (IntAct/BioGRID) [PMID 29568061]; HADHA (IntAct/BioGRID) [PMID 24981860]; HADHB (IntAct/BioGRID) [PMID 24981860]; HNRNPA1L2 (IntAct/BioGRID) [PMID 30021884]; HNRNPH1 (BioGRID) [PMID 26760575]; HNRNPK (HPRD) [PMID 16055720]; HNRNPL (HPRD) [PMID 16055720]; HNRNPU (HPRD) [PMID 16055720]; HSPA1A (BioGRID) [PMID 33961781]; HSPA1B (BioGRID) [PMID 33961781]; HSPA7 (BioGRID) [PMID 33961781]; HSPA8 (BioGRID) [PMID 32687490]; ID2 (IntAct/BioGRID) [PMID 28514442].
CFDP1 interacts with LMNA (IntAct/BioGRID) [PMID 29568061, 34079125]; MARS1 (HPRD) [PMID 16169070]; MED31 (HPRD) [PMID 16169070]; MYZAP (HPRD) [PMID 16055720]; NAA40 (BioGRID) [PMID 33916271]; NAP1L1 (BioGRID) [PMID 35831314]; NAP1L4 (BioGRID) [PMID 35831314]; NEDD4 (HPRD) [PMID 16055720]; NHLH1 (IntAct/BioGRID) [PMID 35140242]; NUDT21 (HPRD) [PMID 16055720]; NUP50 (BioGRID) [PMID 34079125]; NXF1 (HPRD) [PMID 10668806]; NXF2 (HPRD) [PMID 11073998]; NXF2B (HPRD) [PMID 11073998]; NXF3 (HPRD) [PMID 11073998]; PHF14 (BioGRID) [PMID 35831314]; POLR1G (BioGRID) [PMID 34079125]; POLR2A (HPRD) [PMID 16055720]; POLR2B (HPRD) [PMID 16055720]; POLR2C (HPRD) [PMID 16055720]; POLR2E (HPRD) [PMID 16055720]; POLR2M (HPRD) [PMID 16055720]; POLR3A (HPRD) [PMID 16055720]; PPIE (IntAct/BioGRID) [PMID 24981860]; PRMT2 (HPRD) [PMID 11513728].
CFDP1 interacts with PRPF40A (HPRD) [PMID 16169070]; PRPF8 (HPRD) [PMID 16055720]; RAPGEF2 (HPRD) [PMID 16055720]; RBPJ (IntAct/BioGRID) [PMID 25609649]; REC8 (IntAct/BioGRID) [PMID 24981860]; RIOK1 (BioGRID) [PMID 35271311]; RPAP2 (HPRD) [PMID 16055720]; RPAP3 (HPRD) [PMID 16055720]; RPS3A (HPRD) [PMID 16055720]; RPS6 (BioGRID) [PMID 34079125]; RUVBL1 (BioGRID) [PMID 26344197, 35271311]; RUVBL2 (BioGRID) [PMID 26344197, 35271311]; SART3 (BioGRID) [PMID 35831314]; SMAD3 (IntAct/BioGRID/HPRD) [PMID 15231748]; SMARCC1 (HPRD) [PMID 16055720]; SMC1A (IntAct/BioGRID) [PMID 24981860]; SMC3 (IntAct/BioGRID) [PMID 24981860]; SRCAP (BioGRID) [PMID 22939629]; SRSF7 (HPRD) [PMID 16055720]; TALDO1 (IntAct/BioGRID) [PMID 26186194, 28514442]; TERF2IP (BioGRID) [PMID 34079125]; THRAP3 (HPRD) [PMID 16055720]; TOP1 (BioGRID) [PMID 35271311]; TP53 (HPRD) [PMID 15907477]; TRIM67 (BioGRID) [PMID 36215168].
CFDP1 interacts with URI1 (HPRD) [PMID 16055720]; WBP2 (HPRD) [PMID 16055720]; XRCC6 (BioGRID) [PMID 30585729]; YBX1 (HPRD) [PMID 16055720]; ZNF330 (BioGRID) [PMID 34079125]; ZRANB1 (BioGRID) [PMID 35944360].